Relations of Homo sapiens DEXI in curated interaction databases, through Pathway Commons

DEXI interacts with BMP10 (IntAct/BioGRID) [PMID 32296183]; C3orf52 (IntAct/BioGRID) [PMID 32296183]; GOLM1 (IntAct/HPRD) [PMID 16169070]; KAT5 (IntAct) [PMID 32814053]; LMO3 (IntAct) [PMID 32814053]; PEX16 (IntAct/BioGRID) [PMID 32296183]; PRKCA (IntAct) [PMID 32814053]; SETDB1 (IntAct) [PMID 32814053]; SGTB (IntAct/BioGRID) [PMID 32296183]; TBCD (IntAct/HPRD) [PMID 16169070]; UBQLN1 (IntAct/BioGRID) [PMID 32296183]; YWHAG (IntAct) [PMID 32814053].